# candesartan cilexetil

Organism: Homo sapiens
Source: DrugCentral

Targets (13):
- ADORA3 (adenosine A3 receptor): pKi 6.16; gpcr
- ADRA2B (adrenoceptor alpha 2B): pKi 5.76; gpcr
- ADRB3 (adrenoceptor beta 3): pKi 5.49; gpcr
- AGTR1 (angiotensin II receptor type 1): antagonist; mechanism of action; pIC50 9.16; gpcr
- CYP2C9 (cytochrome P450 family 2 subfamily C member 9): pIC50 5.52; enzyme
- CYP3A4 (cytochrome P450 family 3 subfamily A member 4): pIC50 5.05; enzyme
- EGFR (epidermal growth factor receptor): pIC50 5.48; kinase
- ERBB2 (erb-b2 receptor tyrosine kinase 2): pIC50 5.23; kinase
- POLH (DNA polymerase eta): pIC50 4.95; enzyme
- POLI (DNA polymerase iota): pIC50 5.21; enzyme
- POLK (DNA polymerase kappa): pIC50 5.25; enzyme
- SLC6A2 (solute carrier family 6 member 2): pKi 5.52; transporter
- TBXAS1 (thromboxane A synthase 1): pIC50 5.51; enzyme
